Organism: Caenorhabditis elegans
Source: WormBase phenotype annotations

Genes whose perturbation gives this phenotype (2):
- cod-11: (allele) WB:WBVar00248895
- mab-5 (Homeobox protein mab-5): (allele) WBPaper00000913

Phenotype: male sex muscle development variant
Variations in the progression of the muscles of the adult male reproductive system over time form their initial formation to their mature structure compared to control.
Identifier: WBPhenotype:0000281
Parent terms: is a sex muscle development variant
